Organism: Homo sapiens
Source: Enrichr library Virus-Host PPI P-HIPSTer 2020
Set type: human proteins that interact, or are predicted to interact, with a virus or viral protein
Resource: http://phipster.org/

Genes (54):
NPM1, YWHAZ, CTNNB1, APP, H4C1, H2AC25, YWHAB, YWHAH, YWHAE, H2AC18, H2AZ2, GRB2, FN1, TRIB3, EP300, CSNK2A1, SHROOM1, H2AC14, H2AC12, MSN, H2AC7, HSPA8, STAT3, STX1A, H2AC20,
ESR1, P08107, SUMO1, EZR, PLS3, UBC, PKM, H2AC4, H2AC1, RAD23B, SUMO2, CDK2, H2AC11, H2AC6, SFN, YWHAQ, HGS, STAT1, H2AJ, B2M, STX1B, YWHAG, SRC, HSPA5, UBD,
IL2, GSK3B, H2AX, BAG3

Set: Human immunodeficiency virus 2 vpr protein
